Organism: Mus musculus
Source: Gene Ontology annotations
Aspect: biological process
Evidence codes: IBA biological aspect of ancestor; IEA electronic annotation; ISO sequence orthology; ISS sequence or structural similarity

Genes annotated directly (2):
- Gtf2b (general transcription factor IIB): involved in, ISS; IBA; IEA; ISO
- Pfdn5 (prefoldin 5): involved in, IBA

GO term: RNA polymerase II core complex assembly
The aggregation, arrangement and bonding together of a set of components to form the eukaryotic RNA polymerase II core complex.
Identifier: GO:1990114
Synonyms: DNA-directed RNA polymerase II, core complex assembly
Parent terms: is a protein-containing complex assembly
